CXCL8 (Homo sapiens): relations recorded in curated interaction databases

CXCL8 interacts with ACKR1 (DIP/HPRD) [PMID 7592830, 8558064, 9195930, 9921412, 10206993]; ARFGAP3 (IntAct/BioGRID) [PMID 21988832]; ATF2 (BIND) [PMID 15546613]; BAG6 (BioGRID) [PMID 21988832]; CCL2 (IntAct/BioGRID) [PMID 28381538]; CCL4 (HPRD) [PMID 8077676]; CCL5 (BioGRID) [PMID 11509627]; CCL8 (IntAct/BioGRID) [PMID 28381538]; CHUK (BIND) [PMID 15494311]; CTSL (HPRD) [PMID 12818188]; CXCR1 (BIND/DIP/HPRD) [PMID 1840701, 8550564, 9195914, 9553055, 9725262, 10206993 and 2 more]; CXCR2 (IntAct/DIP/BioGRID/HPRD) [PMID 7559482, 8550564, 9195914, 9464567, 9553055, 9725262 and 4 more]; E2F1 (BIND) [PMID 11799067]; E2F4 (BIND) [PMID 10766737, 11799067, 15525513, 15782160]; EP300 (BIND/BioGRID) [PMID 11940655, 15315758, 15494311]; ERBB2 (BioGRID) [PMID 7907421]; GNAI2 (HPRD) [PMID 8662698]; H3-3A (BIND) [PMID 15616580]; H3-3B (BIND) [PMID 15616580]; H3-4 (BIND) [PMID 15494311]; H4C1 (BIND) [PMID 15616580]; H4C11 (BIND) [PMID 15616580]; H4C12 (BIND) [PMID 15616580]; H4C13 (BIND) [PMID 15616580]; H4C14 (BIND) [PMID 15616580].
CXCL8 interacts with H4C15 (BIND) [PMID 15616580]; H4C16 (BIND) [PMID 15616580]; H4C2 (BIND) [PMID 15616580]; H4C3 (BIND) [PMID 15616580]; H4C4 (BIND) [PMID 15616580]; H4C5 (BIND) [PMID 15616580]; H4C6 (BIND) [PMID 15616580]; H4C8 (BIND) [PMID 15616580]; H4C9 (BIND) [PMID 15616580]; HDAC3 (BIND) [PMID 15494311]; IKBKB (BIND) [PMID 15494311]; IL12A (HPRD) [PMID 16862120]; IRF3 (BIND) [PMID 15315758, 15502848]; JUN (BIND) [PMID 15546613]; MBD1 (BIND) [PMID 14633992]; MBD2 (BIND) [PMID 14633992]; MECP2 (BIND) [PMID 14633992]; MMP9 (HPRD) [PMID 11023497]; NCOR2 (BIND) [PMID 15494311]; NFKB1 (BIND) [PMID 15494311]; NLRP12 (IntAct) [PMID 32226298]; PF4 (IntAct/BioGRID/HPRD) [PMID 15531763, 28381538]; POLR2A (BIND) [PMID 15494311]; POMGNT1 (IntAct/BioGRID) [PMID 21988832]; RBL2 (BIND) [PMID 10766737, 15525513].
CXCL8 interacts with RELA (BIND) [PMID 15315758, 15494311]; SDC1 (BioGRID/HPRD) [PMID 12902511]; SGTA (BioGRID) [PMID 21988832]; TNFAIP6 (IntAct) [PMID 24501198]; WASF1 (HPRD) [PMID 16862120]; ZFP36 (BioGRID) [PMID 30917308]; ZNF598 (BioGRID) [PMID 30917308].